# inherited metabolic disorder

Organism: Mus musculus
Source: Alliance of Genome Resources disease annotations
Further genes annotated only to more specific terms: 2291
Evidence codes: IEA electronic annotation

A disease of metabolism that is characterized by enzyme deficiency or accumulation of enzymes or toxins which interfere with normal function due to inherited enzyme abnormality.

Associated genes (93):
- Acp2 (acid phosphatase 2, lysosomal): implicated via orthology, IEA based on ACP2 (Hsa)
- Adipoq (adiponectin, C1Q and collagen domain containing): implicated via orthology, IEA based on ADIPOQ (Hsa)
- Afp (alpha fetoprotein): implicated via orthology, IEA based on AFP (Hsa)
- Apoa1 (apolipoprotein A-I): marker via orthology, IEA based on APOA1 (Hsa)
- Bche (butyrylcholinesterase): implicated via orthology, IEA based on BCHE (Hsa)
- Ca5a (carbonic anhydrase 5A): implicated via orthology, IEA based on CA5A (Hsa)
- Calr (calreticulin): implicated via orthology, IEA based on CALR (Hsa)
- Ces1a (carboxylesterase 1A): implicated via orthology, IEA based on CES1 (Hsa)
- Ces1b (carboxylesterase 1B): implicated via orthology, IEA based on CES1 (Hsa)
- Ces1c (carboxylesterase 1C): implicated via orthology, IEA based on CES1 (Hsa)
- Ces1d (carboxylesterase 1D): implicated via orthology, IEA based on CES1 (Hsa)
- Ces1e (carboxylesterase 1E): implicated via orthology, IEA based on CES1 (Hsa)
- Ces1f (carboxylesterase 1F): implicated via orthology, IEA based on CES1 (Hsa)
- Ces1g (carboxylesterase 1G): implicated via orthology, IEA based on CES1 (Hsa)
- Ces1h (carboxylesterase 1H): implicated via orthology, IEA based on CES1 (Hsa)
- Chit1 (chitinase 1): implicated via orthology, IEA based on CHIT1 (Hsa)
- Cst3 (cystatin C): implicated via orthology, IEA based on CST3 (Hsa)
- Cyp2b10 (cytochrome P450, family 2, subfamily b, polypeptide 10): implicated via orthology, IEA based on CYP2B6 (Hsa)
- Cyp2b13 (cytochrome P450, family 2, subfamily b, polypeptide 13): implicated via orthology, IEA based on CYP2B6 (Hsa)
- Cyp2b19 (cytochrome P450, family 2, subfamily b, polypeptide 19): implicated via orthology, IEA based on CYP2B6 (Hsa)
- Cyp2b23 (cytochrome P450, family 2, subfamily b, polypeptide 23): implicated via orthology, IEA based on CYP2B6 (Hsa)
- Cyp2b9 (cytochrome P450, family 2, subfamily b, polypeptide 9): implicated via orthology, IEA based on CYP2B6 (Hsa)
- Cyp2c29 (cytochrome P450, family 2, subfamily c, polypeptide 29): implicated via orthology, IEA based on CYP2C19 (Hsa)
- Cyp2c37 (cytochrome P450, family 2. subfamily c, polypeptide 37): implicated via orthology, IEA based on CYP2C19 (Hsa)
- Cyp2c38 (cytochrome P450, family 2, subfamily c, polypeptide 38): implicated via orthology, IEA based on CYP2C19 (Hsa)
- Cyp2c39 (cytochrome P450, family 2, subfamily c, polypeptide 39): implicated via orthology, IEA based on CYP2C19 (Hsa)
- Cyp2c50 (cytochrome P450, family 2, subfamily c, polypeptide 50): implicated via orthology, IEA based on CYP2C19 (Hsa)
- Cyp2d10 (cytochrome P450, family 2, subfamily d, polypeptide 10): implicated via orthology, IEA based on CYP2D6 (Hsa)
- Cyp2d11 (cytochrome P450, family 2, subfamily d, polypeptide 11): implicated via orthology, IEA based on CYP2D6 (Hsa)
- Cyp2d12 (cytochrome P450, family 2, subfamily d, polypeptide 12): implicated via orthology, IEA based on CYP2D6 (Hsa)
- Cyp2d22 (cytochrome P450, family 2, subfamily d, polypeptide 22): implicated via orthology, IEA based on CYP2D6 (Hsa)
- Cyp2d26 (cytochrome P450, family 2, subfamily d, polypeptide 26): implicated via orthology, IEA based on CYP2D6 (Hsa)
- Cyp2d34 (cytochrome P450, family 2, subfamily d, polypeptide 34): implicated via orthology, IEA based on CYP2D6 (Hsa)
- Cyp2d40 (cytochrome P450, family 2, subfamily d, polypeptide 40): implicated via orthology, IEA based on CYP2D6 (Hsa)
- Cyp2d9 (cytochrome P450, family 2, subfamily d, polypeptide 9): implicated via orthology, IEA based on CYP2D6 (Hsa)
- Ddc (dopa decarboxylase): implicated via orthology, IEA based on DDC (Hsa)
- Egfbp2 (epidermal growth factor binding protein type B): implicated via orthology, IEA based on KLK1 (Hsa)
- F10 (coagulation factor X): marker via orthology, IEA based on F10 (Hsa)
- F2 (coagulation factor II): marker via orthology, IEA based on F2 (Hsa)
- Fdft1 (farnesyl diphosphate farnesyl transferase 1): implicated via orthology, IEA based on FDFT1 (Hsa)
- Fga (fibrinogen alpha chain): implicated via orthology, IEA based on FGA (Hsa)
- Fmo3 (flavin containing monooxygenase 3): implicated via orthology, IEA based on FMO3 (Hsa)
- Gphn (gephyrin): implicated via orthology, IEA based on GPHN (Hsa)
- Gsn (gelsolin): implicated via orthology, IEA based on GSN (Hsa)
- Hadh (hydroxyacyl-Coenzyme A dehydrogenase): implicated via orthology, IEA based on HADH (Hsa)
- Hagh (hydroxyacyl glutathione hydrolase): implicated via orthology, IEA based on HAGH (Hsa)
- Hsd11b2 (hydroxysteroid 11-beta dehydrogenase 2): implicated via orthology, IEA based on HSD11B2 (Hsa)
- Itpa (inosine triphosphatase (nucleoside triphosphate pyrophosphatase)): implicated via orthology, IEA based on ITPA (Hsa)
- Kcnj16 (potassium inwardly-rectifying channel, subfamily J, member 16): implicated via orthology, IEA based on KCNJ16 (Hsa)
- Klk1 (kallikrein 1): implicated via orthology, IEA based on KLK1 (Hsa)
- Klk1b1 (kallikrein 1-related peptidase b1): implicated via orthology, IEA based on KLK1 (Hsa)
- Klk1b11 (kallikrein 1-related peptidase b11): implicated via orthology, IEA based on KLK1 (Hsa)
- Klk1b16 (kallikrein 1-related peptidase b16): implicated via orthology, IEA based on KLK1 (Hsa)
- Klk1b21 (kallikrein 1-related peptidase b21): implicated via orthology, IEA based on KLK1 (Hsa)
- Klk1b22 (kallikrein 1-related peptidase b22): implicated via orthology, IEA based on KLK1 (Hsa)
- Klk1b24 (kallikrein 1-related peptidase b24): implicated via orthology, IEA based on KLK1 (Hsa)
- Klk1b26 (kallikrein 1-related petidase b26): implicated via orthology, IEA based on KLK1 (Hsa)
- Klk1b27 (kallikrein 1-related peptidase b27): implicated via orthology, IEA based on KLK1 (Hsa)
- Klk1b3 (kallikrein 1-related peptidase b3): implicated via orthology, IEA based on KLK1 (Hsa)
- Klk1b4 (kallikrein 1-related pepidase b4): implicated via orthology, IEA based on KLK1 (Hsa)
- Klk1b5 (kallikrein 1-related peptidase b5): implicated via orthology, IEA based on KLK1 (Hsa)
- Klk1b8 (kallikrein 1-related peptidase b8): implicated via orthology, IEA based on KLK1 (Hsa)
- Klk1b9 (kallikrein 1-related peptidase b9): implicated via orthology, IEA based on KLK1 (Hsa)
- Ldhb (lactate dehydrogenase B): implicated via orthology, IEA based on LDHB (Hsa)
- Ldhd (lactate dehydrogenase D): implicated via orthology, IEA based on LDHD (Hsa)
- Lepr (leptin receptor): implicated via orthology, IEA based on LEPR (Hsa)
- Lig1 (ligase I, DNA, ATP-dependent): implicated via orthology, IEA based on LIG1 (Hsa)
- Ltc4s (leukotriene C4 synthase): implicated via orthology, IEA based on LTC4S (Hsa)
- Lyset (lysosomal enzyme trafficking factor): implicated via orthology, IEA based on LYSET (Hsa)
- Lyz1 (lysozyme 1): implicated via orthology, IEA based on LYZ (Hsa)
- Lyz2 (lysozyme 2): implicated via orthology, IEA based on LYZ (Hsa)
- Lyz3 (lysozyme 3): implicated via orthology, IEA based on LYZ (Hsa)
- Mc2r (melanocortin 2 receptor): implicated via orthology, IEA based on MC2R (Hsa)
- Mlycd (malonyl-CoA decarboxylase): implicated via orthology, IEA based on MLYCD (Hsa)
- Mmab (methylmalonic aciduria (cobalamin deficiency) cblB type homolog (human)): implicated via orthology, IEA based on MMAB (Hsa)
- Mpo (myeloperoxidase): implicated via orthology, IEA based on MPO (Hsa)
- Ndufs1 (NADH:ubiquinone oxidoreductase core subunit S1): implicated via orthology, IEA based on NDUFS1 (Hsa)
- Ndufs2 (NADH:ubiquinone oxidoreductase core subunit S2): implicated via orthology, IEA based on NDUFS2 (Hsa)
- Nr3c1 (nuclear receptor subfamily 3, group C, member 1): implicated via orthology, IEA based on NR3C1 (Hsa)
- Phykpl (5-phosphohydroxy-L-lysine phospholyase): implicated via orthology, IEA based on PHYKPL (Hsa)
- Shpk (sedoheptulokinase): implicated via orthology, IEA based on SHPK (Hsa)
- Slc13a3 (solute carrier family 13 (sodium-dependent dicarboxylate transporter), member 3): implicated via orthology, IEA based on SLC13A3 (Hsa)
- Slc16a1 (solute carrier family 16 (monocarboxylic acid transporters), member 1): implicated via orthology, IEA based on SLC16A1 (Hsa)
- Slc22a21 (solute carrier family 22 (organic cation transporter), member 21): implicated via orthology, IEA based on SLC22A5 (Hsa)
- Slc22a5 (solute carrier family 22 (organic cation transporter), member 5): implicated via orthology, IEA based on SLC22A5 (Hsa)
- Slc25a19 (solute carrier family 25 (mitochondrial thiamine pyrophosphate carrier), member 19): implicated via orthology, IEA based on SLC25A19 (Hsa)
- Slc28a1 (solute carrier family 28 (sodium-coupled nucleoside transporter), member 1): implicated via orthology, IEA based on SLC28A1 (Hsa)
- Sqor (sulfide quinone oxidoreductase): implicated via orthology, IEA based on SQOR (Hsa)
- Suox (sulfite oxidase): implicated via orthology, IEA based on SUOX (Hsa)
- Tbx19 (T-box 19): implicated via orthology, IEA based on TBX19 (Hsa)
- Tpk1 (thiamine pyrophosphokinase): implicated via orthology, IEA based on TPK1 (Hsa)
- Ttr (transthyretin): implicated via orthology, IEA based on TTR (Hsa)
- Uqcrb (ubiquinol-cytochrome c reductase binding protein): implicated via orthology, IEA based on UQCRB (Hsa)

Identifier: DOID:655
Synonyms: Inborn Errors of Metabolism; inborn metabolism disorder; Inborn Metabolism Error; metabolic hereditary disorder; metabolism, inborn errors
Parent terms: is a disease of metabolism; is a genetic disease
Child terms with annotated genes: aceruloplasminemia (1); vitamin metabolic disorder (25); pyrimidine metabolic disorder (3); congenital nonspherocytic hemolytic anemia 4 (1); congenital nonspherocytic hemolytic anemia 5 (1); congenital secretory chloride diarrhea 1 (1); familial hypocalciuric hypercalcemia (3); congenital secretory sodium diarrhea 3 (1); infantile hypercalcemia 2 (1); infantile hypercalcemia 1 (1); hyposulfatemia with skeletal dysplasia (1); poor metabolism of thiopurines (2); trimethylaminuria (1); warfarin resistance (10); warfarin sensitivity (2); immunoglobulin light chain amyloidosis (4); aromatase excess syndrome (1); dopamine beta-hydroxylase deficiency (4); type 1 diabetes mellitus 2 (3); hyperphosphatemic familial tumoral calcinosis (4); sepiapterin reductase deficiency (1); congenital leptin deficiency (1); isolated elevated serum creatine phosphokinase levels (2); isolated hyperchlorhidrosis (1); overhydrated hereditary stomatocytosis (1); Gordon Holmes syndrome (3); Greenberg dysplasia (1); familial erythrocytosis 8 (1); enterokinase deficiency (1); immunodeficiency 43 (1); porphyria (24); plasma protein metabolism disease (31); bilirubin metabolic disorder (59); carbohydrate metabolic disorder (1362); lipid metabolism disorder (565); lysosomal storage disease (386); progeria (17); renal tubular transport disease (89); purine-pyrimidine metabolic disorder (35); mitochondrial metabolism disease (304); metal metabolism disorder (76); N Acetyltransferase Deficiency (3); Familial Amyloidosis (18); Hereditary Hyperbilirubinemia (7); Metabolic Brain Diseases, Inborn (240); Amino Acid Transport Disorders, Inborn (3); peroxisomal disease (49); cerebral amyloid angiopathy (9); amino acid metabolic disorder (246)
